Organism: Homo sapiens
Source: Enrichr library Rare Diseases AutoRIF ARCHS4 Predictions
Set type: genes associated with a disease
Resource: https://amp.pharm.mssm.edu/geneshot/

Genes (200):
MINK1 PIK3R5 UPF1 HLA-A LAPTM5 TAP1 WDTC1 IFNGR2 MVP CTDSP1 EFHD2 MAP3K3 MGAT1 PPP1R18 TMEM259 ANAPC2 IL17RA SPI1 HK3 RXRA KCNQ1 CYP27A1 ZYX MYO9B LILRB2
CYTH4 DNM2 HCK LYN LITAF TBC1D2B CLCN7 RELB NFAM1 TFE3 CTSD EMILIN2 NCF1B PLXNB2 NUCB1 AP5B1 CEBPB BCL3 STAT6 TEP1 MYO1F GAK THEMIS2 SELENOP NINJ1
TNFRSF14 NPL KHNYN PTAFR TRIM25 FCGRT MED25 SLC66A2 OGFR IL13RA1 SDF4 CTSS TCIRG1 TOM1 SECTM1 ABTB1 RNF19B ZNF865 PPP6R1 PITPNM1 TRAPPC14 ARHGAP4 SLC43A2 KLF13 CYTH1
SQOR TLR8 NCF2 SMAP2 NBEAL2 TAOK2 TLR2 PACSIN2 LAMP1 NADK USF2 PPP1R9B NOD2 TMEM127 LRP10 TNIP1 CSF2RB GRINA ARHGEF11 APOBR CD4 HLA-E GRAMD4 AQP9 GNB2
RAB5C LGALS9 LILRB3 ARSA SH3BP1 CD68 WDR81 TYMP LRCH4 CHST15 BCL6 ITM2B RARA VASP RAB35 SEPTIN9 ZSWIM8 SIRPA OSCAR MPEG1 CCR1 EML3 ELL TYK2 TPCN1
PLCB2 ARHGEF2 PNPLA6 PILRA SLC15A3 WAS ZNF710 MAPKAPK2 TLN1 LRRC25 ITGAX AP5Z1 CTSZ CYBA SBNO2 GRN HLA-B VSIR RAPGEF1 MAN2B1 PPP1R12C FGR TNFRSF1B TMBIM1 SIGLEC9
NCF1 ABCD1 TNFRSF1A ACSL1 ARAP1 C5AR1 PLEKHO2 PSAP EHD1 GNAI2 ISY1-RAB43 RPS6KA1 FBRS GMIP STK40 ALOX5 TGOLN2 ANXA11 C1QC KIAA2013 ARRB2 IL6R ARHGAP27 TICAM1 ELF4
EHBP1L1 ADAM8 CHMP4B CFP NFKB2 STXBP2 MAP3K11 PRKCD TNFAIP2 GAA TGFB1 CTSH FMNL1 RIN3 SUN2 PPM1M UNC93B1 PARP10 FURIN SIGLEC1 GRK2 PLEKHM2 SLC38A10 ANPEP HELZ2

Gene set: Caroli disease
